microRNA set: Common Pathways Underlying Drug Addiction
Species: Homo sapiens
Database: miEAA, miRPathDB WikiPathways mature

microRNAs (39):
hsa-miR-1261 hsa-miR-1268a hsa-miR-1268b hsa-miR-142-5p hsa-miR-196b-5p hsa-miR-19a-3p hsa-miR-19b-3p hsa-miR-203a-3p hsa-miR-3134 hsa-miR-323a-3p hsa-miR-331-3p hsa-miR-33b-5p hsa-miR-378a-3p hsa-miR-4253 hsa-miR-4261 hsa-miR-432-3p hsa-miR-4643 hsa-miR-466 hsa-miR-4688 hsa-miR-4699-5p hsa-miR-4799-5p hsa-miR-493-3p hsa-miR-494-3p hsa-miR-5000-5p hsa-miR-520f-3p
hsa-miR-520g-5p hsa-miR-550a-3p hsa-miR-5590-3p hsa-miR-5590-5p hsa-miR-585-3p hsa-miR-6085 hsa-miR-6743-5p hsa-miR-6786-3p hsa-miR-6813-5p hsa-miR-6862-5p hsa-miR-6882-5p hsa-miR-6883-3p hsa-miR-9-3p hsa-miR-99b-5p
